# acetylcholine receptor regulator activity (GO:0030548)

Organism: Homo sapiens
Source: miEAA, GO Annotations indirect mature

microRNAs (5):
- hsa-miR-1244
- hsa-miR-8485
- hsa-miR-744-5p
- hsa-miR-218-5p
- hsa-miR-4797-5p
